# purine ribonucleotide salvage

Organism: Homo sapiens
Source: Gene Ontology annotations
Aspect: biological process
Evidence codes: IEA electronic annotation

Any process which produces a purine ribonucleotide from derivatives of it, without de novo synthesis.

Genes annotated directly (1):
- AMPD2 (adenosine monophosphate deaminase 2): involved in, IEA

Further genes annotated to more specific terms (8):
ADA ADK ADSL ADSS1 AMPD1 AMPD3 APRT HPRT1

Identifier: GO:0106380
Parent terms: is a purine ribonucleotide biosynthetic process; is a purine nucleotide salvage
Child terms with annotated genes: GMP salvage (6); IMP salvage (5); AMP salvage (6)
